REACTOME_RAS_PROCESSING
Mus musculus, MSigDB 2026.2.Mm, Reactome pathways

RAS processing

Exact source: R-MMU-9648002

Members (25):
Pde6d, Calm2, Rce1, Uba52, Kras, Ubb, Fntb, Hras, Abhd17b, Arl2, Golga7, Ubc, Prkcq, Icmt, Uba52rt, Abhd17a, Zdhhc9, Calm1, Abhd17c, Bcl2l1, Fnta, Lypla1, Rps27a, Usp17le, Calm3
